Organism: Homo sapiens
Source: miEAA, miRPathDB WikiPathways mature

microRNAs (79):
- hsa-let-7c-5p
- hsa-miR-1-3p
- hsa-miR-1-5p
- hsa-miR-101-3p
- hsa-miR-101-5p
- hsa-miR-106a-5p
- hsa-miR-124-3p
- hsa-miR-125a-5p
- hsa-miR-1268b
- hsa-miR-132-3p
- hsa-miR-133a-3p
- hsa-miR-133a-5p
- hsa-miR-133b
- hsa-miR-135a-5p
- hsa-miR-138-5p
- hsa-miR-139-5p
- hsa-miR-142-5p
- hsa-miR-143-3p
- hsa-miR-145-5p
- hsa-miR-146a-5p
- hsa-miR-146b-5p
- hsa-miR-147a
- hsa-miR-155-5p
- hsa-miR-181a-5p
- hsa-miR-185-5p
- hsa-miR-196a-5p
- hsa-miR-196b-5p
- hsa-miR-200c-3p
- hsa-miR-203a-3p
- hsa-miR-203a-5p
- hsa-miR-204-5p
- hsa-miR-206
- hsa-miR-21-5p
- hsa-miR-218-5p
- hsa-miR-221-3p
- hsa-miR-223-3p
- hsa-miR-224-5p
- hsa-miR-24-3p
- hsa-miR-27a-3p
- hsa-miR-29a-3p
- hsa-miR-29b-3p
- hsa-miR-30a-5p
- hsa-miR-30c-5p
- hsa-miR-34a-5p
- hsa-miR-34c-5p
- hsa-miR-378a-3p
- hsa-miR-3927-5p
- hsa-miR-4261
- hsa-miR-4275
- hsa-miR-449a
- hsa-miR-451a
- hsa-miR-4677-3p
- hsa-miR-494-3p
- hsa-miR-5003-5p
- hsa-miR-5011-3p
- hsa-miR-5089-3p
- hsa-miR-550a-3p
- hsa-miR-5572
- hsa-miR-5681b
- hsa-miR-574-3p
- hsa-miR-585-3p
- hsa-miR-590-5p
- hsa-miR-592
- hsa-miR-608
- hsa-miR-625-3p
- hsa-miR-627-5p
- hsa-miR-663a
- hsa-miR-668-3p
- hsa-miR-6808-3p
- hsa-miR-6816-3p
- hsa-miR-6818-5p
- hsa-miR-6882-5p
- hsa-miR-7973
- hsa-miR-885-5p
- hsa-miR-892b
- hsa-miR-9-3p
- hsa-miR-92a-1-5p
- hsa-miR-937-5p
- hsa-miR-96-5p

microRNA set: Spinal Cord Injury
